GO term: urease activator activity
Species: Aspergillus nidulans FGSC A4
Database: Gene Ontology annotations
Description: Increases the activity of urease by promoting the incorporation of nickel into the active site.
Identifier: GO:0018237
Synonyms: urease activase activity
Parent terms: is a enzyme activator activity
Aspect: molecular function
Evidence codes: IBA biological aspect of ancestor

Genes annotated directly (3):
- ANIA_00232 (protein ureD): enables, IBA
- ANIA_06573 (urease accessory protein UreF): enables, IBA
- ANIA_02144 (urease accessory protein UreD): enables, IBA
